Structure: ciliated epithelial cell
Species: Danio rerio
Database: Alliance of Genome Resources curated wild-type expression
Identifier: ZFA:0009035
Synonyms: ciliated epithelial cells
Parent terms: is a ciliated cell; is a columnar/cuboidal epithelial cell
Child terms with annotated genes: ependymal cell (13)
Aspect: zebrafish anatomy

Genes expressed here (3):
- mfrp (membrane frizzled-related protein): (Adult, immunohistochemistry) PMID:28002843
- rabep1 (rabaptin, RAB GTPase binding effector protein 1): (Pharyngula:Prim-25, immunohistochemistry) PMID:18364699
- cobl (cordon-bleu WH2 repeat protein): (Hatching:Long-pec, immunohistochemistry) PMID:21129373; (Pharyngula:Prim-5, immunohistochemistry) PMID:21129373; 2 more

Further genes annotated to more specific terms (13):
mvp, celsr1a, egfra, urp2, eif3i, urp1, pkd2l1, morn3, clu, mmrn2b, slc16a2, sox2, hmgb1a
